adherens junction
Gallus gallus, Gene Ontology annotations

A cell-cell junction composed of the epithelial cadherin-catenin complex. The epithelial cadherins, or E-cadherins, of each interacting cell extend through the plasma membrane into the extracellular space and bind to each other. The E-cadherins bind to catenins on the cytoplasmic side of the membrane, where the E-cadherin-catenin complex binds to cytoskeletal components and regulatory and signaling molecules.

Identifier: GO:0005912
Synonyms: cell-cell adherens junction
Parent terms: is a cell-cell junction
Child terms with annotated genes: spot adherens junction (1); zonula adherens (5); MPP7-DLG1-LIN7 complex (3)
Aspect: cellular component
Evidence codes: IBA biological aspect of ancestor; IDA direct assay; IEA electronic annotation; ISS sequence or structural similarity

Genes annotated directly (9):
- CTNNA2 (catenin alpha 2): is active in, IBA | located in, IDA PMID:1638632; IEA
- EHD4 (EH domain containing 4): is active in, IEA
- CDH2 (cadherin 2): is active in, IBA | located in, IDA PMID:15254905; IDA (part of neuroplacodal cell) PMID:19934013; IEA
- APC (APC, WNT signaling pathway regulator): colocalizes with, IEA
- PACSIN2 (protein kinase C and casein kinase substrate in neurons 2): is active in, IEA
- VCL (vinculin): is active in, IBA | located in, ISS; IEA
- CTNND1 (catenin delta 1): is active in, IBA | located in, IEA | part of, IEA
- CDH5 (cadherin 5): is active in, IBA | located in, IEA; ISS
- MICALL1 (MICAL like 1): is active in, IEA

Genes annotated directly: is active in, IBA | located in, IEA (25):
- SCRIB (scribble planar cell polarity protein)
- ADD1 (adducin 1)
- MPP5 (membrane palmitoylated protein 5)
- FRMD4B (FERM domain containing 4B)
- NECTIN1 (nectin cell adhesion molecule 1)
- CTNNB1 (catenin beta 1)
- AFDN (afadin, adherens junction formation factor)
- CTNNA1 (catenin alpha 1)
- JUP (junction plakoglobin)
- NF2 (neurofibromin 2)
- LOC101750739 (poliovirus receptor-related protein 4-like)
- ARVCF (armadillo repeat gene deleted in velocardiofacial syndrome)
- JCAD (junctional cadherin 5 associated)
- PKP3 (plakophilin 3)
- POF1B (premature ovarian failure, 1B)
- FRMD5 (FERM domain containing 5)
- PGM5 (phosphoglucomutase 5)
- NECTIN3 (nectin cell adhesion molecule 3)
- FAT2 (FAT atypical cadherin 2)
- LIMD1 (LIM domains containing 1)
- AJAP1 (adherens junctions associated protein 1)
- CDH1 (cadherin 1)
- CTNNA3 (catenin alpha 3)
- MPP4 (membrane palmitoylated protein 4)
- FRMD4A (FERM domain containing 4A)

Genes annotated directly: is active in, IBA (43):
- A0A8V0X3V8
- A0A8V0Z5U7
- CDH10 (cadherin 10)
- CDH11 (cadherin 11)
- CDH12 (cadherin 12)
- CDH13 (cadherin 13)
- CDH15 (cadherin 15)
- CDH17 (cadherin 17)
- CDH19 (cadherin 19)
- CDH20 (cadherin 20, type 2)
- CDH22 (cadherin 22)
- CDH3 (cadherin 3)
- CDH4 (cadherin 4)
- CDH6 (cadherin 6)
- CDH7 (cadherin 7)
- CDH8 (cadherin 8)
- CDH9 (cadherin 9)
- CDHR1 (cadherin related family member 1)
- CDHR5 (cadherin related family member 5)
- CELSR2 (cadherin EGF LAG seven-pass G-type receptor 2)
- ESAM (endothelial cell adhesion molecule)
- EZR (ezrin)
- FAT3 (FAT atypical cadherin 3)
- LDB3 (LIM domain binding 3)
- LOC414835 (cHz-cadherin)
- LOC421195 (protocadherin Fat 4-like)
- LRRC7 (leucine rich repeat containing 7)
- MSN (moesin)
- NF2L (neurofibromin 2-like)
- PARD3B (par-3 family cell polarity regulator beta)
- PDLIM3 (PDZ and LIM domain 3)
- PDLIM4 (PDZ and LIM domain 4)
- PDLIM5 (PDZ and LIM domain 5)
- PDLIM7 (PDZ and LIM domain 7)
- PKP1 (plakophilin 1)
- PKP2 (plakophilin 2)
- PPP1R13B (protein phosphatase 1 regulatory subunit 13B)
- RDX (radixin)
- SHROOM1 (shroom family member 1)
- SHROOM2 (shroom family member 2)
- SHROOM3 (shroom family member 3)
- TP53BP2 (tumor protein p53 binding protein 2)
- WTIP (WT1 interacting protein)

Genes annotated directly: located in, IEA (42):
CDC42EP4, TMEM204, SH3BP1, MYO1E, TBCD, CCDC85C, CRB1, MPP3, TRPV4, DLL1, MYH9, CCDC85A, CD99L2, CDCA3, TMEM47, JAG1, KIFC2, TNK2, FERMT2, XIRP1, KLHL24, AHI1, FRS2, DSP, PARD3,
TNKS1BP1, TSTD1, SSX2IP, DLG5, BMPR2, EPB41L5, CD226, EFNA5, A0A8V0ZRK3, PLEKHA7, PPP1CA, TMIGD1, MPP7, VEZT, FAM129B, NOTCH1, NDRG1

Further genes annotated to more specific terms (3):
- LIN7C (lin-7 homolog C, crumbs cell polarity complex component)
- DLG1 (discs large MAGUK scaffold protein 1)
- ACTN1 (actinin, alpha 1)
